Organism: Danio rerio
Source: Alliance of Genome Resources disease annotations
Evidence codes: IEA electronic annotation

Associated genes (2):
- opn1lw2 (opsin 1 (cone pigments), long-wave-sensitive, 2): implicated via orthology, IEA based on OPN1LW (Hsa), OPN1MW (Hsa), Opn1mw (Mmu)
- opn1lw1 (opsin 1 (cone pigments), long-wave-sensitive, 1): implicated via orthology, IEA based on OPN1LW (Hsa), OPN1MW (Hsa), Opn1mw (Mmu)

Disease: blue cone monochromacy
An achromatopsia that is characterized by severely impaired color discrimination, low visual acuity, nystagmus, photophobia due to the absence of functional long wavelength-sensitive and medium wavelength-sensitive cones in the retina and has material basis in alteration in the red (OPN1LW) and green (OPN1MW) visual pigment gene cluster on chromosome Xq28 or in the locus control region for the red and green pigment genes, located adjacent to and 5-prime of the pigment gene cluster.
Identifier: DOID:0050679
Synonyms: BCM; blue cone monochromatism; color blindness blue mono cone monochromatic type; CONE MONOCHROMATISM
Parent terms: is a X-linked recessive disease; is a achromatopsia
